CIMAP1D (Homo sapiens): relations recorded in curated interaction databases

CIMAP1D interacts with ABI1 (BioGRID) [PMID 26186194]; CASP6 (IntAct) [PMID 32814053]; CHAT (IntAct) [PMID 32814053]; COA7 (BioGRID) [PMID 33961781]; EGFR (BioGRID) [PMID 18271526]; FBXW5 (IntAct/BioGRID) [PMID 26186194, 28514442, 33961781]; FGFR3 (IntAct) [PMID 32814053]; GFAP (IntAct) [PMID 32814053]; GPHN (IntAct/BioGRID) [PMID 26186194, 28514442, 33961781]; GPN3 (BioGRID) [PMID 33961781]; HMOX2 (IntAct) [PMID 32814053]; HSF2BP (IntAct/BioGRID) [PMID 32296183]; JPH3 (IntAct) [PMID 32814053]; KCTD10 (IntAct/BioGRID) [PMID 28514442, 33961781]; LMNA (IntAct) [PMID 32814053]; NMT1 (IntAct/BioGRID) [PMID 26186194, 28514442, 33961781]; NMT2 (IntAct/BioGRID) [PMID 26186194, 28514442, 33961781]; OPTN (IntAct) [PMID 32814053]; RAN (IntAct) [PMID 32814053]; RECQL4 (BioGRID) [PMID 29229926]; SPRED1 (IntAct) [PMID 32814053]; SPRTN (BioGRID) [PMID 33567341]; SRPK1 (IntAct/BioGRID) [PMID 23602568]; TRAPPC9 (BioGRID) [PMID 26186194].